Disease: Lymphatic Metastasis
Species: Rattus norvegicus
Database: Rat Genome Database disease ontology annotations
Description: Transfer of a neoplasm from its primary site to lymph nodes or to distant parts of the body by way of the lymphatic system.
Identifier: DOID:9000081
Synonyms: lymphatic metastases
Parent terms: is a lymphatic system disease; is a Neoplasm Metastasis
Evidence codes: IEP expression pattern; IMP mutant phenotype; ISO sequence orthology

Genes annotated directly (161):
- Smad4: ISO PMID:11809701
- Erbb4: ISO PMID:27444519 | disease progression, ISO PMID:21324275 | severity, ISO PMID:16507107
- Foxa1: ISO PMID:29115441
- Erbb2: ISO PMID:18097576; ISO PMID:18237248; ISO from CTD PMID:21532492 | disease progression, ISO PMID:21966491
- Bik (BCL2-interacting killer): ISO PMID:16865775
- Slc22a22: ISO from CTD PMID:30705370
- Sncg: ISO PMID:15221989
- Pip5k1a: ISO from CTD PMID:34755307
- Pparg: ISO PMID:20021832
- Timp1: ISO PMID:12487935
- Stat3: ISO from CTD PMID:21549414
- Mir155: ISO PMID:26885061; ISO PMID:27856635 | disease progression, ISO PMID:29893326
- Ccnd2: ISO PMID:19508551
- Pdgfa: ISO PMID:8619189
- Cav1: disease progression, ISO PMID:22134245
- Socs2: ISO PMID:16707422
- Ctnnb1: ISO PMID:17908479
- Ccnh: ISO from CTD PMID:30705370
- Csf1r: ISO PMID:14734466
- Epha2: ISO PMID:33833989
- Dnmt3b: ISO PMID:22919364
- Smo: ISO PMID:30784110
- Asxl1: ISO PMID:32317519
- Socs3: ISO PMID:18097573
- Slc7a5 (solute carrier family 7 member 5): ISO PMID:21501294 | severity, ISO PMID:25908107
- Lrrc59: ISO from CTD PMID:30705370
- Ttr: ISO PMID:21074777
- Barhl2: ISO PMID:27542258
- Fgf1 (fibroblast growth factor 1): ISO PMID:17242701
- Icam1: ISO PMID:21590495
- Pdpn: ISO PMID:16528371; ISO PMID:18165897
- Ctla4: ISO PMID:10611340
- Pik3ca: ISO PMID:25550888
- Iqsec1: disease progression, ISO PMID:21966491
- Adgrb1: disease progression, ISO PMID:11172604
- Erbb3: ISO PMID:17634423; ISO PMID:20604875
- St14: ISO PMID:19443387
- Vegfc: ISO PMID:15289890; ISO PMID:17034609; ISO PMID:19589137; 2 more | disease progression, ISO PMID:12203051 | exacerbates, ISO PMID:18061373
- Btk: disease progression, ISO PMID:31200752
- Cd274: ISO from CTD PMID:16530813
- Aicda: ISO PMID:21538122
- Ptgs2: ISO PMID:18159174; ISO PMID:18353210; ISO PMID:20016751
- Mmp9: ISO PMID:12487935 | disease progression, ISO PMID:20704821; ISO PMID:23107277
- Macir: ISO from CTD PMID:30705370
- Bambi: ISO PMID:24752577
- Aqp3: ISO from CTD PMID:21401805
- Mir125a: ISO PMID:22322911
- Tp53: ISO PMID:18059331; ISO PMID:18230179; ISO PMID:18268397
- Pebp1: ISO PMID:16243812; ISO PMID:18191186
- Timp3: ISO PMID:12828172
- Pagr1: disease progression, ISO PMID:33833989
- Ccr5: ISO PMID:24301790
- Pdgfb: ISO PMID:17674348
- Comt: ISO PMID:10755383
- Mtor: ISO from CTD PMID:30705370
- Rassf2: ISO from CTD PMID:17013896
- Muc1: ISO PMID:10390012; ISO PMID:11295067; ISO PMID:16222735; 1 more
- Birc5: ISO PMID:17877643; ISO PMID:23715752 | disease progression, ISO PMID:17285241
- Ackr1: disease progression, ISO PMID:21105847
- Cbl: ISO PMID:31611438
- Sod2: ISO from CTD PMID:10853026 | disease progression, ISO PMID:20618948
- Met: ISO from CTD PMID:29426936
- Tlr4: ISO PMID:23338716
- Brd7: severity, ISO PMID:22008115
- Nme2: ISO PMID:8855975
- Tymp (thymidine phosphorylase): ISO PMID:10685502; ISO PMID:11927969
- Cxcr4: ISO PMID:16000558
- Clptm1l: ISO PMID:25480402
- Braf: ISO from CTD PMID:29426936
- Clu: ISO PMID:22037783
- Ehmt2: ISO PMID:24658378; ISO PMID:24805087
- Egfr: treatment, ISO PMID:19380367
- Mir196a2 (microRNA 196a-2): ISO PMID:24328526
- Pou5f1: ISO PMID:15386301
- Mmp3: ISO PMID:15161710 | susceptibility, ISO PMID:15161710
- Mir224: ISO PMID:25919696
- Tshr: ISO from CTD PMID:9062474
- Adam28: ISO PMID:25620615
- Ptk2 (protein tyrosine kinase 2): ISO PMID:23906871
- Arhgap5: ISO PMID:25961434
- Tert: disease progression, ISO PMID:11679180
- Ptpn13 (protein tyrosine phosphatase, non-receptor type 13): ISO PMID:23906871
- Lamc2: ISO PMID:23124251
- Axl: ISO PMID:19252414
- Kcnj12: ISO from CTD PMID:34755307
- Prex1: ISO PMID:19305425
- Il13: ISO PMID:17545514
- Muc5ac: ISO PMID:16842244
- Ca9: ISO PMID:17233814
- Src: ISO PMID:21282564
- Sox2: disease progression, ISO PMID:24382260
- Msln: ISO from CTD PMID:22644300
- Fgfr2: ISO PMID:20640597
- Angptl4: ISO from CTD PMID:17130448
- Rhoa: ISO PMID:12855641; ISO PMID:17597401
- Cdkn2a: ISO from CTD PMID:29426936
- Kdr: treatment, ISO PMID:19380367
- Itgb1: ISO PMID:28537888
- Ing4: ISO from CTD PMID:27806345
- Runx1: ISO PMID:21636701
- Rela: ISO PMID:17020979
- Tsc2: ISO PMID:15951164
- Ctnna1: ISO PMID:12047765
- Cycs: ISO PMID:25578497
- Sfn: ISO from CTD PMID:19381893
- Il18: ISO PMID:12902898
- Abca13 (ATP binding cassette subfamily A member 13): susceptibility, ISO PMID:27366209
- Vegfa (vascular endothelial growth factor A): ISO PMID:17597103; ISO PMID:19783962
- Rbm10: ISO PMID:30405763
- Grik2: ISO from CTD PMID:30705370
- Nos3: susceptibility, ISO PMID:17262178
- Tp53bp1: ISO from CTD PMID:30705370
- Klf7 (KLF transcription factor 7): ISO from CTD PMID:37734194
- Cd40: ISO PMID:21912605
- Mir187: ISO PMID:27542258
- Pten: ISO PMID:17163422; ISO PMID:17919877
- Crp: susceptibility, ISO PMID:24633920
- Ncam1: ISO PMID:10086383
- Wrap53: ISO PMID:24626331; ISO PMID:31281482
- Ddr2: disease progression, ISO PMID:29945346
- Fas: susceptibility, ISO PMID:18068525
- Foxp1: ISO from CTD PMID:25485836
- Bcl2: ISO PMID:18217456
- Ebag9: ISO PMID:12054692; ISO PMID:12845666; ISO PMID:17187007
- Kiss1: ISO from CTD PMID:21383688
- Skp2: ISO PMID:16080017
- Msh2: ISO PMID:24459922
- Ptger2: ISO PMID:19212685
- Cxcl12: disease progression, ISO PMID:21633638
- Vegfd: ISO PMID:17951197; ISO PMID:19589137
- Stk11: ISO PMID:12114407
- Cd44: ISO PMID:16425351
- Pdpk1: ISO PMID:25064732
- Bsg: disease progression, ISO PMID:16004819
- Flt3: disease progression, ISO PMID:14566827
- Kmt2d: ISO PMID:30177394
- Mir152: ISO PMID:22935141
- Ret: ISO PMID:18652760
- Mt1a: ISO from CTD PMID:17418620
- Ccne1: ISO PMID:16949911
- Ier2: IMP PMID:22120713
- Pik3cb: ISO PMID:25550888
- Mir30a: ISO PMID:23486085
- Ddr1: ISO PMID:31253192 | severity, ISO PMID:27020590
- Cblb: ISO PMID:20038312
- Gpx3: ISO PMID:23071548
- Casp9: ISO PMID:17285546
- Anxa1: ISO from CTD PMID:19381893
- Cdkn1a: ISO PMID:15817070; ISO PMID:19628749
- Nme1: ISO PMID:8102131; ISO PMID:8855975; ISO PMID:9036878
- Trmt11: ISO from CTD PMID:30705370
- Cldn1: ISO from CTD PMID:33665778
- Mta1: ISO PMID:11804687
- Mmp2: ISO PMID:23280016 | disease progression, ISO PMID:23107277
- Rictor: ISO PMID:20978191
- Timp4: ISO PMID:12828172
- Cdh1: ISO PMID:17649807; ISO PMID:18097581
- Bag1: disease progression, ISO PMID:18430249
- Hmgb1: IEP PMID:20616616
- Ogg1: ISO PMID:18977234
- Cdkn1b: ISO PMID:12015771; ISO PMID:28601655
